# cis-Golgi network membrane

Organism: Sus scrofa
Source: Gene Ontology annotations
Aspect: cellular component
Evidence codes: IBA biological aspect of ancestor; IEA electronic annotation

The lipid bilayer surrounding any of the compartments that make up the cis-Golgi network.

Genes annotated directly (3):
- PLEKHA8 (pleckstrin homology domain containing A8): is active in, IEA
- TRAPPC3 (trafficking protein particle complex subunit 3): is active in, IBA
- TRAPPC3L (trafficking protein particle complex subunit 3L): is active in, IBA

Genes annotated directly: located in, IEA (5):
BOK, PMEL, RAB18, RAB30, RAB43

Identifier: GO:0033106
Synonyms: cis Golgi network membrane
Parent terms: is a bounding membrane of organelle; part of cis-Golgi network
